microRNA set: Esophageal Neoplasms
Species: Homo sapiens
Database: miEAA, MNDR precursor

microRNAs (12):
hsa-mir-1184-1, hsa-mir-124-2, hsa-mir-124-3, hsa-mir-151a, hsa-mir-1972-1, hsa-mir-203a, hsa-mir-371a, hsa-mir-451a, hsa-mir-486-1, hsa-mir-509-1, hsa-mir-663a, hsa-mir-664a
